Organism: Homo sapiens
Source: Enrichr library Elsevier Pathway Collection
Set type: genes taking part in a curated pathway
Resource: http://www.transgene.ru/disease-pathways/

Genes (29):
CIITA TNFSF11 PRDM1 SOCS1 CASP9 MCL1 PDCD1 STAT6 BCL2 BCL2L1 TNFAIP3 IL13 JAK1 TP53 BCL11A IL13RA1 PDCD1LG2 MAP3K14 NFKBIA JAK2 TNFRSF11A STAT1 TRAF1 CDKN2A IL4R
CD274 BAX BCL6 CDKN2B

Gene set: Primary Mediastinal B-cell Lymphoma (PMBL) Subtype
